Transcription factor: Kdm5a (lysine demethylase 5A)
Organism: Mus musculus
Source: TFLink, small- and large-scale evidence (part 2 of 3)

Targets, continued:
Trim59, Trafd1, Psap, Lrrc73, Rcl1, Pex19, Phf11, Acp1, Hemk1, Def8, Snapc3, Slc25a26, Nae1, Nmrk1, Fzd8, Emc7, Lgals3bp, Dnajb1, Trappc2l, Ssc4d, Tbx18, Recql5, Zswim3, Abhd15, Erg28,
C1rl, Slc35a4, Sipa1l3, Rida, Pclaf, Vax2, Ado, Ybx1, Zscan26, Tmem185b, Hmgb2, Erp44, St13, Tdrd3, Prkdc, Ier3ip1, Gripap1, Kdm2b, Gm28044, Eif2b4, Ctnna3, Ttc39b, Cnn3, Faap20, Ambra1,
Ttc13, Arhgef17, Srsf11, Acbd4, Luc7l, Dis3, Cox14, Fam222a, Ndufv2, Postn, Ltbp1, Shisa5, Fancc, Gatad2a, Zfp975, Pex14, Scn2a, Timm23, Cfap45, Hoxd9, Pmpca, Fnbp4, Osbpl5, Rpap3, Mak16,
Bcl10, Ak6, Lrwd1, Sertad4, Zfand2a, Iah1, Dynll1, Hbs1l, Atp6v1b2, Mlh1, B430218F22Rik, Gdnf, Srek1ip1, Dusp23, Sass6, Vdac3, Pak3, Tbc1d8b, Tdg, Itprid2, Arl8b, Cul4a, Rora, Slc61a1, Aagab,
Trit1, Csgalnact2, Mtres1, Tctn3, B4galt3, Usp46, Trmt10a, Uggt1, Slc35a1, Ifi204, Tbc1d14, Plin3, Ints14, Pcdhb15, Trp53inp2, Nelfa, Ccdc51, Thumpd2, Arhgap28, Mmp11, Max, Tmem267, Ddx42, Rps26, Fbxl21,
Agrn, Ttc41, Mrpl27, Znhit2, Kiz, Ypel5, Marchf3, Frmd8, Nup50, Timm44, Tufm, Srsf6, Atp6v1a, Impact, Slc33a1, Aip, Kdm7a, Itm2b, Opa1, Qtrt2, Pot1b, Zfp1006, Pde12, Mief1, Tomm6,
Prepl, Rpia, D8Ertd738e, Phf10, Atp5po, Tatdn3, Gpr3, Lemd1, Gpr155, Tars3, Eml4, Zfp638, Arhgef10l, Oma1, Eral1, 4933430I17Rik, H3c2, Atxn1l, Pphln1, Gm27021, Nedd4, Hilpda, Zfp426, Zfp518b, Bfar,
Commd4, Zw10, Ttc21a, Thumpd3, Gprasp1, Trmt44, Wee1, Shoc2, Tacc1, Mrps5, Nsl1, Babam2, Ncapd2, Hint2, Hgsnat, Crnkl1, Rarg, Eif2a, Mtarc1, Thap7, Ndufa5, Sin3a, Slc25a27, Srrm4, Coq5,
Pmpcb, Cbfb, Ccdc85b, Primpol, Adgrl1, Ddx60, Dut, Socs5, Rnf126, Tspan5, Polg2, Hspa4, Seh1l, Pitpnm1, Gja4, Slc38a10, Kbtbd3, Ccnl2, Setd2, Glrx5, Polb, Polr2h, Rsrc2, Coxfa4l3, Fdx2,
Pagr1a, Nt5m, Ap1m1, Tmem19, Marcks, Gata3, Dusp10, Mllt10, Zfp472, Trim39, Rabggta, Fhl3, Hmbs, Lyrm2, Hmox1, Hccs, Snx5, Rasl11b, Dnajc8, Rpl32, Them4, Xpc, Cplane2, Coq8a, Ppp2r3c,
Nup205, Wdr1, Usp9x, Bnip2, Gab2, Psma7, Dnajc21, Ranbp3, Gne, Yjefn3, Isy1, Rab29, Mrpl57, Ercc1, Cdk5rap1, Cyb561, Guk1, Arsk, Spg11, Hikeshi, Stoml1, Lcorl, Tead3, Zmynd11, Ptpn21,
Tmem168, Mettl8, Dnajc25, Prkar2a, Zeb2, Pde4d, Herc6, Prss32, Ankrd13d, Zfp345, Ppie, Fkbp3, Zfp251, Vegfa, Caml, Zfp146, Arhgef1, Aldh4a1, Mex3d, Usp4, Zfp810, Top2b, Cnn2, Gap43, Pkmyt1,
Map2k7, Agpat5, Cyhr1, Whr1, Mthfd2l, Parm1, Nfkbib, St3gal5, Tcerg1, Zbtb20, Dsn1, H2ac13, R3hdm1, Rubcnl, H2ac23, Myc, Blcap, Bccip, Psen2, Sf1, Nek8, Ly75, Ccdc66, Bmf, G3bp2,
Gcc2, Tmem243, App, Scamp2, Anapc15, Crebl2, Hsd11b1, Supt16, Ildr1, Vapa, Ppih, Mroh1, Cisd2, Ccr10, Rad9a, Pctp, Inpp5k, Rpain, Nol4, Tnfrsf14, Tpk1, Pik3ca, Lzic, Wrap53, Fuz,
Terb2, Tex2, Necap1, Fam222b, Gdf9, Inpp5f, Polk, Hsd17b4, Arhgap35, Mon1a, H2bc4, Gnpat, Dctn6, Nubp2, Fto, Dbr1, Mtf1, Lsm5, Ago3, Mrps21, Prkg1, Trrap, Axl, Dcn, Pitpnm2,
Prss23, Zfp395, Sphk1, Rnf19a, Poll, Ddx23, Ctla2a, Dhx8, Mypop, Klhl26, Tube1, Sfr1, Cox20, Zfp800, Zfp994, Dap3, Rpl30, Acot8, Rab8a, Rpl22l1, Ppia, Rbpms2, Ppp1cb, Vegfd, Spink10,
Ufl1, Arb2a, Ttc23, Catsperg1, Nudt17, Calm1, Pfn4, Tbc1d20, Fbxo36, Snai2, Arf6, Prpf38b, Crot, Hectd2, Bbs1, Rapgef2, Prickle2, Rnf11, Mapk8, Icam5, Zfp709, Polr2f, Cep41, Tns3, Bdh2,
Cdipt, Prcp, Poglut1, Tab3, Ptbp3, Abhd16a, Ost4, Selenoi, Prr14, Josd2, Kcnh1, Ppp2ca, Anks3, Lrrc8a, Dhx9, Ankrd54, Ptpn4, Ppm1f, Ap2a2, Fnip1, Psma3, Rnpc3, Mdm2, Sema3a, Ruvbl1,
Zfp954, Tpp2, Nudc, Ccdc150, Mbnl1, Crtc1, Cdk2ap1, Unc93b1, Qdpr, Vps53, Tbrg1, Kdf1, Aph1b, Mrtfb, Ganab, Map2k3, Mpnd, Ctnnd1, Lin52, Dennd6b, Slc25a46, Nxt1, Rpl12, Fam161b, Parp8,
Mob2, B3galnt1, Plscr1, Rabl3, Limk2, Tbc1d10b, Fut8, Lyset, Zc3h14, Mllt3, Wdr5b, Sh3yl1, Fan1, Eya3, Fbxo28, Lrrc57, Polr2b, Disp2, Pskh1, Eva1c, Rnf217, Ccdc71, Ranbp9, Srsf7, Sema3g,
Scarf2, Atp5pd, Dusp19, Aqp3, Pdk4, 1810024B03Rik, Dgat2, P2rx7, Gid8, Trappc8, Cog7, Pcdhb11, Dcaf6, Abhd18, Ccdc90b, Zmym4, Afdn, Tbc1d32, Fgf15, Safb, Sec24a, Ankrd40, Anapc11, Bod1, Mcat,
Acin1, Hacl1, Ube2z, Kbtbd6, Naf1, Sirt4, Ahnak, Gm14418, Fubp1, Ddx49, Gm10306, Mdh1b, Vmac, Zfp120, Ap1s1, B3galnt2, Psma5, Bcr, Ctbp1, Ltbr, Zfp207, Tmem205, Mosmo, Gemin7, Txndc11,
Asah1, Cyren, Zbtb18, Akap13, Chp1, Top1mt, Gm5113, Trem2, Tyro3, Aanat, Comt, Yeats2, Nhp2, Slc25a29, Tor1a, Tmem141, Tmem44, Ung, Suclg2, Pafah1b3, Btbd19, Mettl5, Fbxl17, Adnp2, Pbld1,
Zfp69, Sir2l1, Pusl1, Dhdds, Hnrnpf, Appbp2, Metap1, Fyn, Pabpn1, Xpo4, Prx, Stim1, Cgrrf1, Mapk1ip1, Mb21d2, Cul9, Bsdc1, Pip4p1, Tk1, Tmem128, Zkscan2, Tmem256, Gcfc2, Dnaaf4, Lamtor4,
Fgfr1, Rtraf, Akt1, Dnajc13, Zfp974, Vmn1r4, Acot1, Kbtbd2, Cep72, Pex1, Prdm15, Erlin2, Thumpd1, Tpm3, Tspan17, Tor1aip2, Thoc1, Vps52, Smu1, Dmac2, Tmbim6, Cpne3, Kif2a, Lcmt2, Nfkb2,
Tent2, Atp2b1, Trappc10, H3-3a, Vps51, Lrrc40, Ankrd39, Arfgef1, Fem1a, Stx8, Ddx47, Xndc1, Trmt61a, Kif6, Cep128, Naalad2, Ghdc, Dhcr7, Foxk2, Orc1, Cnst, Parpbp, Wdr45b, Lrrc31, Llph,
Sec24d, Ccm2, Fbxo34, Zfp40, Yju2, Azin2, Fgd3, Cmc4, Zmat2, Dgkz, Dnal1, Rtca, Cep63, Hdac6, Slc1a4, Cep20, Kptn, Brox, Nsf, Fem1b, Chst14, Nup133, Vkorc1, Slc71a2, Garin1b,
Pfdn6, Gfm2, Rbbp5, Apex2, Asap2, Vps37d, Srsf1, Eif4enif1, Spart, Zfp418, Arid3b, Ramp1, Neurod4, Dnajc22, Trim69, Cercam, Arel1, Exosc8, Efna1, Phtf1, Zmynd8, Pomk, Mrpl22, Anapc5, Ern1,
Tigd5, Accs, Mrps18c, Zfp58, Klhl21, Eef1b2, Uqcr10, Aamdc, Cnot11, Adcy9, Zfc3h1, Prdm4, Rbbp9, Cpt1c, Arfgef2, Rsrp1, Pikfyve, Rogdi, Rabgap1, Fut10, Rab5a, Tap1, Fh1, Nat2, Rapgef3,
Fst, Gpatch2l, Ptprm, Gpkow, Smc1a, Prdx2, Edf1, Tusc1, Zc3h7a, Rab7, Mpc1, Mpv17l, Plp2, Pter, Zbtb14, Eif3j1, Rpp14, Atp6v1h, Mxd3, Vcf2, Phf8, Pex16, Zfp599, Map2k5, Nek9,
Ube2v1, Dnaaf1, Timp3, Jmjd7, Zfp598, Ciao2b, Abhd14a, Cdan1, Nup214, Jpt2, Alg12, Slc23a2, Ccdc34, Plcb3, Fancg, Zfp521, Dcxr, Cyb5r4, Exoc7, Tasp1, Arl6ip6, Hsp90aa1, Ubald2, Rbl1, Pdia6,
Phf23, Rigi, Obi1, Dcun1d1, Ndst3, Pgbd1, Polr2c, Dock4, Ctdp1, Zcchc4, Rab40b, Arhgap26, Hacd2, Ercc5, Derl2, Atp8b2, Slit3, Ebf3, Kdm1a, Rpl26, Slc16a4, Gpatch4, Cog6, Txnl1, Ankrd26,
Sh3bp2, Maip1, Bclaf3, Ifit1bl2, Cops2, Plpp6, Pcsk7, Mapre1, Itgal, 1810062G17Rik, Lsm4, Rab1a, Plekhg4, Wdr12, Sardh, Vash2, Yipf1, Sh2d4a, Cetn3, Ropn1l, Kctd5, Dhrs1, Eif3h, Sin3b, Rasd1,
Ppp1r9a, Slc6a8, Sec62, Hectd3, Kbtbd7, Gsta4, Ncdn, Dnttip1, Skic8, Mrrf, Noxo1, Extl1, Aftph, Bcl2l1, Apod, Ndufb5, Dctn4, Cct3, Cep162, Ahsa1, Chaf1b, Xpot, Cdc42, Polq, Terf2ip,
Ccdc9b, Tpm1, Dnaja2, Rad51d, Dcst1, Gm3336, Zfp940, Ddost, Hnrnpl, Tmc8, Fscn1, Ppox, Ppp2r3d, Pex13, Eif3g, Pabpc1, Mrpl17, Larp1, Mecr, Cpne5, Wdr5, Snhg16, Castor2, Pigh, Cdc42ep5,
Ccdc127, Rgs9bp, Esrra, Grm8, Anapc2, Chchd4, Wwtr1, Scnm1, Xpo1, Stxbp4, Tcea1, Wdr55, Pik3r2, Med30, Cfap47, Gdpd2, Nipsnap3b, Tbc1d1, Aatf, Zscan29, Sfxn4, Prickle1, Tab2, Sh3d19, Lancl2,
Mapk9, Gnai2, Ndufb3, Dexi, Atp13a2, Esr2, Zc3h3, Immp2l, Inka1, Rbck1, Rnaset2a, Zfp933, Ahcyl1, Zfp652, Golga4, Dnajc18, Kat6a, Mrpl18, Dnajb12, Chmp2b, Samd4, Bahcc1, Tsen54, Kmt2b, Jmjd6,
Rplp2, Serpinh1, Arpc5, Ankfy1, U2surp, Anxa2, Qpctl, Tomm40l, Otulinl, Osgep, Tbc1d7, Becn1, Cdh11, Ppp1r3f, Sprtn, Alg9, Papola, Ywhae, Wasl, Pias2, Mettl4, Med24, Zcchc8, Chmp3, Prorsd1,
Zfp341, Agk, Tpgs1, Ubn1, Lin9, Nsd2, Anp32a, Tgfb3, Ctnnal1, Ehmt1, Arid1b, Wiz, Ifitm6, Mblac1, Nes, Atg4d, Bub1, Myo9a, Ipo5, Spdl1, Slc4a11, Rnf17, Exosc3, Nmnat1, Rps2,
Cfap61, Cdr2, Xpnpep3, Aasdhppt, Dpagt1, Taf9, Akr1a1, Pyroxd1, Ptrh1, Naglu, Zswim4, Capzb, Mapt, Nek4, Myg1, Timm10, Egr2, Calhm5, Gas7, Nphp1, Crls1, Rhd, Ghitm, Ireb2, Med31,
Clpb, Gckr, Bcar3, Alkbh4, Nab2, Ints7, Slmap, Eif2d, Mzt2, Pip4k2c, Lrrc8c, Mtfr1l, Aimp1, Jarid2, Golga5, Rwdd1, Crispld2, Prkar2b, Gk5, Pik3c3, Ppil2, Mapkap1, Ptp4a3, Smim19, Bag5,
Matn2, Swi5, Gpr173, Msh5, Mapk11, Otud1, Copa, Abhd17b, Arf2, Man2c1, Nrde2, Wfdc3, Itgb3bp, Stam2, Zng1, Wdtc1, Kif2c, Hspb2, Eif3l, Cdip1, Polr2e, Egln2, Clhc1, Tchp, Rtcb,
Exo1, Unc50, Prrc2c, Spcs2, Gm43302, Oaz2, Zfp952, Zdhhc8, Tnrc6a, Trub2, Efcab7, Gabpb2, Lamb2, Kat7, Pold4, Dcaf17, Epop, Nrm, Skic2, Sirt6, Ptcd3, Klf13, Cnot9, Zfp451, Nmt2,
Rce1, Atg10, Usf3, Shcbp1, Mturn, Senp2, Wac, Rpl10l, Lap3, Qrsl1, Klhdc2, Nsd3, Fermt2, Foxred2, Rps10, Pole3, Cmpk1, Tedc1, Camta2, Alpl, Dhrs7, Uap1, Tmem198, Fgfr1op2, Prpf31,
Ubxn1, Riok1, Rps7, Prpf40b, Sel1l, Hpf1, Acsf2, Pot1a, Esyt2, Araf, Rmp64, Thra, Mdh1, Dld, Arrdc3, Ptdss1, 1700018B08Rik, Casp12, Tfip11, Ankrd24, Sesn1, Bcas3, Ptpn6, Srp14, Ppp1r3d,
Stx1a, Dnajc9, Lgals8, Samd15, Atp2b4, Psmd9, Dram1, Mtap, Fzd5, Inpp5a, Magi3, Med14, Clasrp, S100a10, Trap1, Rtl8c, Ssrp1, Cdc14a, Noc2l, Chac2, Polr3b, Fblim1, Uevld, Pigg, 4930519P11Rik,
Vta1, Gtf3c2, Wsb1, Ilk, Trim26, Lmtk2, Copg1, Armc7, Scara5, Npdc1, Zfp617, Ap5m1, Mthfsl, Il4i1, Zbtb1, Gak, Garre1, Asic1, Slx4, Ccnl1, Zfp609, Entr1, Rsbn1, Rragc, Las1l,
Prpf4b, Pear1, Zmym3, Rnf169, Ssbp1, Kcnab3, Kif26a, Bap1, Tnfaip8, Phb2, Fiz1, Nemp2, Cnbd2, Ckmt1, Tmem165, Naprt, Ppil3, Bloc1s2, Srpk1, Ubr1, Hspb6, Akap8l, Gmip, Tprkb, Dnajc7,
Phf7, Rbsn, Eri1, Vwa5a, Tmtc4, Cpsf2, Hexd, Cep83, Lin54, Wdr89, Gba2, Tvp23a, Sipa1l1, Relch, Gkap1, Zfp384, Zfp623, Psme2, Pgp, Taf10, Cyp4f16, Eya1, Smap2, Pbx1, Fam174a,
Map1a, Diras2, Ociad1, Rnf7, Keap1, Il17rc, Cdc27, Tle1, Rcor3, Urb1, Creb1, Ak9, Mical1, Pinx1, Khk, Rab12, Sec13, Tpcn1, Gga3, Zfp882, Ube3c, 4933427D14Rik, Rabl6, Aadat, Adam33,
Prkci, Nopchap1, Shkbp1, Cxcl1, Arfgap2, Ddx56, B4galt1, Lmo4, Ralgds, Gmppa, Reck, Atxn3, Mon1b, Fhip1b, Fbxo2, Raver1, Mob1b, Col16a1, Sike1, Gm20422, Tle6, Arhgap4, Ift52, Arl2bp, Cideb,
Ppp2cb, Zc3h8, Ccdc47, Fubp3, Plekha3, 2310061I04Rik, Camkk1, Nadk, Stag1, Ccdc32, Pvr, Cfap251, Stimate, Slx9, Tbc1d22a, Srbd1, Bub3, Ranbp10, Hsd3b7, Fos, Msto1, Rab40c, Slc25a1, Supt7l, Sinhcaf,
Slc9a8, Pip5k1c, Zbtb35, Cwc22, Nosip, Fkrp, Pcgf2, Man2a1, Psme4, Snrpf, Mtmr2, Creb5, Uggt2, Mis18a, 2610008E11Rik, Cttn, Rex1bd, Pnldc1, F8, Supt4a, Mfsd1, Hhat, Sdk2, Nhlrc3, Borcs5,
Fbxl8, Lrp12, Apbb3, Rnf8, Pcyt1b, Lrpprc, Sgo1, Rbm8a, Rad23b, Jagn1, Lrp8, Ttyh2, Sema4f, Phf21b, Hnrnpc, Rpusd1, Dnaja1, Rps27, Chchd6, Srsf4, Zswim9, Zfp174, Tmem131, Noc3l, Dhx16,
Ccdc25, Ddb2, Cltb, Mocs1, Fgd6, Igtp, Tsr2, Tmem126a, Dlg5, Dcun1d3, Polr2k, Spag4, Rgl1, Naa20, Lrrc3, Stx12, Ccdc18, Actr10, Prkd2, Aifm1, Rbm18, Bcdin3d, Cdk20, Arhgef2, Septin6,
Slc17a5, Rps3a1, Slc9a6, Piezo1, Prkaa2, Zfp811, Mettl21a, Dok1, 4930558K02Rik, Nol7, Cyb5r1, Tmem106a, Glud1, Clip2, Acvr1, Coq3, Pkn2, Tm9sf1, Krcc1, Agap3, Ahctf1, D17H6S53E, Ing1, Pak4, Prr11,
Tiparp, Nav1, Pigx, Ttc33, Pex11b, Ammecr1, Ache, Calcoco1, Rnf170, Nle1, Ppp2r2d, Cop1, Bloc1s4, Intu, Rpl36, Dnai2, Uba7, Syf2, Golt1b, Swsap1, Ctnnb1, Gcn1, Fbxo47, Dclk1, Alkbh1,
Igf2bp3, Prdx1, Bag4, Phpt1, Capn10, Nup188, Popdc2, Nfxl1, Nudt1, Dagla, Timm50, Pdss1, Mbip, Fastkd5, Trappc9, Foxm1, Golgb1, Zfp961, Tpcn2, Sfmbt1, Elof1, Ppa1, Mrpl40, Ly6g5b, Mutyh,
Xab2, Suco, Rnaseh2c, Ankrd13c, Elp4, Myl6, Pccb, Nol8, Ythdf2, Hus1, Osr2, Lyar, Abtb1, Gstcd, Cep164, Ten1, Plxnb2, Morc3, Asap1, Chst12, Gtf2h1, Tex264, Pygo2, Golga2, Pnn,
Tmem65, Il1rl1, Aspscr1, P4htm, Cdc6, Adpgk, Hinfp, Nelfb, Notum, Spryd3, Nap1l1, Cfap74, Katna1, Gadd45b, Rbm45, Stx3, Pds5a, Coro1c, Dhx35, Mis12, Grb2, Rbm39, Iqcg, Nup35, Tmem59,
Mymx, Hspa9, Mrpl3, Mageb3, Stk25, Mrps33, Sdhaf2, Zfp687, Foxo4, Pnpo, Rbm27, Pttg1ip, Cope, Pcmt1, Dcp1b, Spast, Cltc, Kif15, Csnk1e, Dnajb2, Cenpn, Rer1, Atp5pb, Mrgprf, Nip7,
Cep120, Cog8, Arl15, Cbl, Echdc1, Plk3, Procr, Xrn1, S100pbp, Hdhd2, Cops6, Vamp2, Kdm5a, Styxl1, 9130213A22Rik, Mmp19, Col27a1, Scrn2, Zfp770, Iba57, Meak7, Slc10a6, Lyrm7, Tra2b, Rtl8b,
Csnk2a2, Anxa3, Zranb1, Eif2s3x, Cetn2, Plppr3, Mettl18, Gse1, Ddx39a, Ap2b1, Akt2, Esyt1, Smarcd2, Cpox, Setx, Sdhb, Snapc5, Tpx2, Hus1b, Rpl7a, Kat2b, Tma16, Rpa3, Stard9, Rpl31,
Slc5a3, Rc3h1, Pet117, Depdc7, Rrbp1, Dynlrb1, Gpc1, Mtus1, Hells, Rsl24d1, Gan, Birc5, Glis1, Ncbp3, Spry2, Kazald1, Dcaf8, Zfp94, Nmnat2, Tceal9, Nemf, Six5, Egr1, Emc6, Nup58,
Actr3, 4933406P04Rik, Trmt10c, Armc1, Aen, Rpl11, D5Ertd579e, Itgb1, Aktip, Rhno1, Gmcl1, Lsm1, Igbp1, Fez1, Zfp113, Mri1, Fbxl3, Atp5me, Mprip, Caprin2, Gins3, Pgap1, Fahd1, Phrf1, Wbp1,
Mettl28, Mcm6, Spout1, Rab33b, Spc24, Inpp1, Adk, Fam120a, Atp6v1d, Gm10719, Bola3, Slc25a14, Wbp2, Rsl1d1, Abraxas1, Edem1, Mdc1, Ccdc73, Ice2, Ndufs8, Ddhd1, Zfpl1, Slc38a6, Unc45a, 9130008F23Rik,
Exo5, Ankrd35, Nprl3, Orm1, Stard7, Spry1, Grpel1, Fbf1, Plekha8, Pcbp2, Kif5c, Edem3, Cfap20dc, Hps3, Wdr53, P2rx3, Kctd20, Shank3, Ptgs2, Zfp160, Dnhd1, Mlf2, Plbd2, Retsat, 6030469F06Rik,
Tbcb, Zhx3, Sdhc, Mettl25b, Rusc2, Hdgfl2, Ndc80, Tmem161a, Pwwp2a, P3h4, Tmem167, Trir, Clspn, Hdgfl3, Hnrnpu, Dgkd, Naxd, Gng10, Mga, Rps4x, Parva, Stat5a, Zfp956, Ccdc61, Rps6,
Zbtb26, Gm9978, Glod4, Col26a1, Enkur, Plxna2, Atrn, Arpin, Cdk9, Hdac4, Otud5, Brca2, Irf2bp2, Gemin8, Magi2, Arf5, Catip, Thoc2, D2hgdh, Pepf, Spata2, Itga2b, Zfp110, Lrig3, Speg,
Wdr75, Dab2, Alkbh3, Setdb2, Nt5c3, Smim8, Foxd1, Arglu1, Zcchc7, Atp5f1b, Rhoa, Zfp346, Nceh1, Thop1, Arhgap39, Tmem186, Unk, Hps6, Nr2c2, Map3k1, Rnf113a1, Zfp932, Syvn1, Pdha1, Tfam,
Nmt1, Coq10b, Slc25a38, Pcbd2, Bcl11b, Cse1l, Creld1, Sec11c, Csgalnact1, Wnt5a, Frg2f1, Ccdc83, Mettl2, Sf3b6, Kdm8, Ptpn1, Ube2m, Dip2b, Iqcc, Mgat5, Lrrc20, Zfyve1, Rassf5, Lsr, Zfp593,
Zfp322a, Mtg2, Nagpa, Rps27l, Fgfr2, Fgf7, Wdhd1, Baz1b, Rps12, Aacs, Rsrc1, Lurap1, Actn1, Nomo1, A930002H24Rik, Snx14, Prpf3, Sntb2, Ddb1, Tmem203, Pitpna, Ccdc137, Fxyd5, Tubgcp6, Smarcd1,
Mxd4, Lrrc49, Rps24, Zcchc17, Xtbd1, Nin, Edc3, B4galt7, Acsl4, Ndufa11, Gamt, Alg5, Syncrip, Itgbl1, Prep, Polr1h, Mycbp2, Gfod2, Ythdc1, Cab39l, Gtf3c3, H1f4, Casc3, Irf2, Rpl35,
Zfp68, Scyl3, Lgr6, Sbds, Vps13c, Gtpbp6, Gbp2, Pon3, Ammecr1l, Cherp, Dync2li1, Flvcr1, Eef1e1, Lss, Ppm1b, Fam76a, Map3k3, Zzz3, Rnf114, Rfc5, Rxrb, Rttn, Angel2, Taf5, Ttll6,
Micos10, Slc39a14, Cfap184, Dynll2, Pfdn5, Wnt9a, Aptx, Zgpat, Smndc1, Dhrs11, Creb3, Nbea, Aldh2, Zfp941, Chst10, Ints8, Espl1, Mns1, Pgghg, Bckdk, Itpr1, Fam217b, Dusp11, Ergic2, Commd5,
Radil, Dck, Ncbp2as2, Mterf3, Ighmbp2, Vwa3b, Meaf6, Ehd2, Exoc5, Gdf1, H2ac6, Morf4l2, Abhd4, Fastk, Ccdc120, Plpp5, Hmgcs1, Baalc, Mafb, Rab3il1, Ptpn3, Mlx, Efnb2, Acbd3, Slc35b1,
Haspin, Vars1, Nsun5, Ulk1, Nbr1, Tomm7, Sco2, Cotl1, Smarce1, Gga1, Mettl1, Mmp28, 2310009B15Rik, Elovl1, Cnnm4, Mecom, Gm29609, Pde6d, Atp7a, Ccdc14, Epb41, Gtf2a2, Dyrk1b, Cryz, Siae,
Lpcat3, Usp47, Gpn2, Iglon5, Tsfm, Psmc3ip, Slc2a1, Snx27, Vmp1, Stk38, Hdlbp, Txndc15, Tent5d, Stn1, Pomt1, Ogdh, Wdr77, B3galt6, Ntaq1, Chst2, Vsir, Proser3, Wdr93, Eef1akmt2, Inhca,
Cops8, Atp5f1e, Cbx5, Atm, Krr1, Tada2b, Gsr, Map1lc3b, Snrpb, Msi2, Wipf2, Sema3f, Fstl1, Pdlim2, Zfat, Marchf8, Trnau1ap, Dlg3, Rab11a, Ttll5, Aup1, Gtf3c6, 4930535I16Rik, Tnrc6c, Spsb4,
Ift122, Slc37a4, Dnajc10, Cstf1, Iffo2, Taz, H2bc12, Trim56, Scarb2, Arhgap11a, Ogt, Dusp4, Ank3, Foxj1, Iqch, Spc25, Ptov1, Prpf40a, Vezt, Mipol1, Hltf, Lrrk2, Uxs1, Plec, Vegfb,
Rbms2, Git2, Pdzd2, Ets1, Vamp1, Cyfip1, Smtnl2, Fry, Brcc3, Adamts10, Zbtb7a, Ctcf, Prim2, Mterf1b, Fem1c, Arhgef11, Tspan31, Selenoh, Mrps7, Klhl25, Vamp4, Msantd1, Snu13, Nipal3, Ttc27,
Tecr, Brap, Nhlrc2, Tnfaip6, Slc9d1, Hmbox1, Gad1, Cyc1, Ptprg, Tdp2, Rdh12, Rad50, Tmx4, Zwint, Rhbdd2, Tubgcp4, Metap2, Fbxw17, Ddx18, Pafah1b2, Mynn, Sfi1, Rc3h2, Slc9a1, Pradc1,
Kctd9, Snx32, Pemt, Ankrd13a, Amd1, Sgo2, Pcca, Mcoln1, Parg, Cyp4f13, Setd3, Zzef1, Ferry3, Cyp46a1, Cyp1b1, Hexb, Mlycd, Dpm3, Epn1, Cct8, Wwp1, Get4, Prkab1, Sox15, Phax,
Pacs2, Hsph1, Plcb1, Iqck, Med16, Sertad2, Cep131, Tomm40, Ppp1r21, Cstdc2, Eif2s1, Maf1, Dpy19l4, Smyd2, Ca2, Ccdc15, Fam117b, Zfp551, Coq6, Hyal3, Tfcp2, Maoa, Commd10, Rps6kc1, Cfap52,
Mpp7, Zkscan16, Itfg1, Tnfrsf21, Gm10974, Emp2, Rif1, Tmem214, Dcph1, Tmem170, Ino80d, Stx6, Hdc, Porcn, Oxld1, Vps28, Uaca, Knl1, Unc119, Uchl1, Cenpl, Mims1, Fam20b, Slc75a1, Pja2,
Fyco1, Adamts9, Fdps, Preb, Mlec, Dok2, C1rb, Sugp2, Dohh, Arap1, Zfr2, Nsdhl, Vstm2a, Lrrc51, Gps1, Ncaph2, Fig4, Fcor, Mib2, Uba2, Rpl22, Nckap5l, Dpcd, Timm8a2, Osmr,
Bmp2k, Pcdhga10, Ifnar1, Acvrl1, Sugp1, Msl3, Fbxw11, Plekhd1, Donson, Lad1, Cfap298, Rccd1, Sucla2, Ube2r2, Ahcyl2, Churc1, Grwd1, Pbk, Ptpn12, Trip11, Tollip, Bop1, Frmd6, Fbxo44, Magt1,
Ift54, Zfp1003, Mt4, Rfc1, Rbm5, Cdca8, Rgp1, Zranb3, Ube2n, Flywch1, Terb1, Pias3, Tll1, Hsd17b12, Tigd3, Tctn1, Pold2, Thap2, Lamtor5, Eef1akmt3, Smim10l1, Nkiras2, Desi2, Fbxo11, Mipep,
Ubxn8, Tmem62, Carinh, Tmem116, Cavin1, Pbdc1, Vamp8, Echs1, Tut7, Kri1, Mpp1, Zfp354a, Rps6ka6, Rgma, Slc35e2, Lemd3, Ciao2a, Dctn1, Ifit2, Nfya, Lclat1, 1700064H15Rik, Ints11, Osbpl7, Naa10,
Rpusd4, Cebpg, Rpl13, Epb41l4a, Lmbrd2, Ripor2, Tmem177, Eif2ak2, Irf9, Kif22, Stt3a, Fam168a, Dlst, Mtch2, Prpsap2, Bysl, Ginm1, Hibch, Srfbp1, Kin, Rrp1b, Taf1c, Tent5c, Bard1, Rpl27,
Nat9, Gch1, Rnasel, Alg14, Tmem9b, Wrnip1, Sh3bgrl, Exosc9, Copz1, Zfp282, Zcwpw1, Alg8, Sars1, Usp19, Nck1, Hp1bp3, Pramel12, Peds1, Depdc1b, Dhps, Crbn, Zdhhc12, Dync1i2, Pou2f2, Plekhh3,
Rnf135, Zfand5, Mcm7, Cnpy2, Ctdsp2, Arid1a, Chrm5, Cdkn1b, Phlda1, Fat1, Homer1, Mier2, Sarnp, Bcar1, Uhrf2, Zscan22, Elk1, Cep295, Oxsr1, Prmt7, Zfp36, Bad, Dicer1, Ikbkg, Plcb4,
Gm44503, Prodh, Oser1, Ipo9, Golga7, Man1b1, Vps13b, Slc45a4, Cspp1, Tmed1, Srgap2, Smarcc1, Hexim1, Tepsin, Loxl3, Cks2, Slc29a1, Lemd2, Rfx5, Mttp, Lig3, Klhl33, Mef2b, Polr3a, Hic2,
Slc8b1, Ido2, Stk38l, Zfp708, Trappc3, Gm5468, Ncoa7, Sra1, Trnp1, Itgav, Ctbs, Rpl34, Nipsnap1, Sumo3, Cblc, Rcan1, Tbc1d22b, Armh3, Zswim8, Lzts3, Dph6, Epb41l4b, Tigar, Mast2, Cenpu,
Rbm19, Pdia5, Usp28, Dph7, Arfgap1, Csnk2a1, Dnaaf5, Mettl27, Baz2b, Itfg2, Phykpl, Pcmtd2, Twf1, Senp3, Pom121, Coa5, Tsc22d3, Kcna7, Ccni, Pgls, Pts, Pdf, Uqcc5, Zfp105, Asf1a,
Ptprk, Vipr1, Zswim7, Get1, Zfp128, C1d, Rmnd5b, Larp4b, Casp8, Fam120b, Cdc20, Wdr24, Phactr4, Ubald1, Msl1, Btbd8, Ola1, Chek1, Hmg20b, Impdh1, Srsf5, Pnp, Txnrd1, Ttc28, Ggnbp1,
Rlf, Sys1, Galnt10, Isg20, Tfeb, Ilrun, Ring1, Camp, Uspl1, Pigu, Ppcdc, Gm14137, Slc39a13, Dynlt2b, Eif3c, Rhbdd3, Gtf2e1, Rbbp6, Rbks, Rbmx, Glce, Mrtfa, Gata2, Wdr33, Elovl6,
Sfxn2, Stk10, Ppp2r1b, Lmf1, Tmem231, Lims1, Ndufs6, Pnpla7, Ppwd1, Tmem41b, Arpc5l, Cox4i1, Txnl4a, Mapkapk3, Ncstn, Inava, Hps5, Eif2ak1, H6pd, Foxp1, Tbx15, Ndufs3, Clybl, Cops7b, Gm28041,
Wdr37, Tti2, Gstk1, Wdcp, Gm12258, Tfpt, Zfand4, Tnnt1, Ptpn11, Cilk1, Arid5a, Snap47, Inppl1, Czib, Hipk1, Carm1, Gda, 4930503L19Rik, Washc1, Pmvk, Prkrip1, Nox4, Fam219a, Riox2, Nucb1,
Zpr1, Alkbh7, Garin5a, Cry2, Dock6, Glyr1, Dnajc11, Mier1, Dtwd1, Cdkn2aip, Rab18, Sem1, Klrg2, Tmsb10, Peg12, Exoc2, Dgat1, Uqcc4, E2f4, Abl2, Aqr, Podnl1, Elapor1, Synm, Zfp747l1,
Rara, Specc1, Cdc7, Dtd1, Zfp87, Kifc5b, Akr1c18, Psen1, Klhdc4, Fmc1, Slc29a2, Cdkl5, Gm29427, Isca1, Ddx19a, Smco3, Otud7b, Angpt1, Amot, Cyp2u1, Fis1, Kxd1, Casq1, A730061H03Rik, Pcdhb14,
Lck, Pdhb, Rufy4, Acacb, Plaa, Cdc123, Pak1ip1, Atrip, Eps15l1, Zfp219, Orai2, Fbxo22, Eef1g, Yif1b, 4930524J08Rik, Steap3, Sh2b1, Smarcad1, Eno1, Pdcl2, Umad1, Ddx3x, Cav2, Fibp, Foxo6,
Ints9, Szt2, Fam193b, Cbll1, Abcg2, Fbxo21, Map3k20, Mrpl9, Poc1b, Ndufv1, Gys1, Secisbp2, Zfp777, Sh2b2, Haus7, Tnfaip8l1, Gosr1, Gm43720, Psmb5, Vps45, Dab2ip, Zfp65, Ndel1, Fam110c, Shroom1,
Cops5, Ino80c, Ift56, Slc10a7, Stil, Alyref, Septin5, Atp6v0e2, Pgap2, Cntnap1, Slc25a20, Manbal, Oxsm, Rhcg, Katnal1, Cycs, Alad, Tcte2, Dcun1d5, Hirip3, Ckap5, Hagh, Ywhah, Nr1h3, Upf3a,
Atf6b, Ccdc6, Armcx2, Timm8a1, Senp5, Sephs1, Pdcd6, Hmgn5, Rcbtb2, Cyb561a3, Rab35, Mllt1, Pknox1, Etv3, Napb, Tmed2, Zdhhc3, Gm10778, Pknox2, Cenpi, Eif5a, Ap1g2, Naxe, Slc25a36, Katnbl1,
Ncoa5, Lrriq3, Kifc2, Amer3, Fancm, Olfml2b, Mettl3, Gtse1, Igfbp4, Zfp74, Ddx31, Osgepl1, Akt1s1, Ddhd2, Atp5mj, Sec22b, Ppcs, Myl6b, Cdk14, Terf2, Lipe, Zfp605, Zfp213, Ttc14, Brd2,
Samm50, Scd1, Ppp4r3a, Stard4, Ctxn2, Nek1, Slc29a3, Ess2, Fastkd2, Atl2, Aff1, Skp1, Lsm3, Ino80e, Sec14l1, Myo7a, Rasa3, Cdc26, Cfap69, Bola2, Gapdh, Ttc17, Zfp518a, Skp2, Zfp960,
Bcas2, Hdgf, Spef1, Cdc45, Cbx8, Gfer, Ldah, Ints12, Tmem200a, Stim2, Slc20a1, Clns1a, Aph1a, Nacc1, Ribc1, Pus1, Yy1, Rfx2, Dhx29, Slc16a3, Sos1, Sav1, Gnpnat1, Sec16b, Mcf2l,
Aldh6a1, Scoc, Hif1an, Xrcc6, Lims2, Tubg1, Stip1, Mrps35, Ccdc91, Steap1, Uqcrb, Fam241a, Coq8b, Rwdd3, Use1, St7, Plekhg5, Poldip3, Ndrg4, Htatsf1, Rad51, Bloc1s6, Hspe1, Mc5r, Arl4a,
Socs2, Gnao1, Flcn, Crlf2, Pnrc1, Meig1, Pdzd8, Snx8, Ankrd42, Prr13, Ccdc62, Ppp1r12a, Cdk5rap2, Tifa, Rnf115, Csf3, Kitl, Rrn3, Scamp3, Morc2b, Lsm7, Zc3h18, Rpl18a, Prkce, Nutf2,
Iws1, Alkbh8, Srp9, Commd1b, Supv3l1, Scn1a, Ndufv3, Brca1, Slc68a1, Kmt5c, Arhgef28, Etv4, Slc16a13, Tcf4, Acyp1, Snx33, Aldoa, Lsm14a, Nop9, Fam229b, Dusp13, Snx6, Dennd2b, Nacc2, Nbn,
Rft1, Rbm15b, Atp11c, Gabpb1, Taf1b, Xpo6, H2aj, Trex1, Rnh1, Fbxw5, Ctu1, Pola1, Zfp938, Mta3, Zfp266, Stx18, Gfus, Coa4, Pofut1, Pms1, Slc25a16, Mrpl10, Nif3l1, Hepacam2, Ark2n,
Tmem87a, Gcdh, Rictor, Ormdl2, H1f3, Sphk2, Gm17349, Mxd1, Ubl7, Zfp1004, Zfp691, Rad23a, Hnrnpd, Gm5447, Elp1, Ndufa13, Atr, Rpl24, Rbmx2, Serf2, Kmt2a, Hnrnpk, Atg101, Gm28042, Oscp1,
Ncoa4, Ncapg, Dera, Enkd1, Adck2, Tbl3, Tmem242, Cfap54, Bmx, Zfp821, Cwc25, Ankzf1, Tbc1d23, Hif1a, Gadd45g, Lmbrd1, Rad1, Ubxn6, Phf1, Det1, Znrd2, Cul3, Pbx4, Ogfrl1, Tmem219,
Gpr107, Srsf3, Rrp9, Atp5if1, Pdzrn3, Dhodh, Mrpl35, Zkscan6, Sdccag8, Trub1, Prg4, Zfp595, Atp5mg, Abcc5, Etf1, Mkrn2, Clcc1, Ccdc184, Elovl5, Leng8, Nsmce1, Msmo1, Phlda3, Imp4, Lmtk3
